# positive regulation of hypoxia-inducible factor-1alpha signaling pathway

Organism: Mus musculus
Source: Gene Ontology annotations
Aspect: biological process
Evidence codes: IBA biological aspect of ancestor; IEA electronic annotation; IMP mutant phenotype; ISO sequence orthology; ISS sequence or structural similarity

Any process that activates or increases the frequency, rate or extent of hypoxia-inducible factor-1alpha signaling pathway.

Genes annotated directly (1):
- Rwdd3 (RWD domain containing 3): acts upstream of or within, IMP PMID:22009797 | involved in, IEA; ISS; IBA; ISO

Identifier: GO:1902073
Synonyms: activation of HIF1alpha pathway; activation of hypoxia-inducible factor-1alpha signalling pathway; positive regulation of HIF1alpha pathway; positive regulation of hypoxia-inducible factor-1alpha signalling pathway; up regulation of HIF1alpha pathway; up regulation of hypoxia-inducible factor-1alpha signaling pathway
Parent terms: is a regulation of hypoxia-inducible factor-1alpha signaling pathway; is a positive regulation of intracellular signal transduction
Regulates: positively regulates hypoxia-inducible factor-1alpha signaling pathway
